Disease: Non-syndromic non-specific multisutural craniosynostosis
Species: Homo sapiens
Database: Orphanet rare diseases and associated genes
Identifier: ORPHA:620158
Parent terms: is a Non-syndromic multisutural craniosynostosis

Associated genes (1):
- FUZ (fuzzy planar cell polarity protein): disease-causing germline mutation(s), PMID:34719684
